protein localization to Golgi apparatus
Gallus gallus, Gene Ontology annotations

A process in which a protein is transported to, or maintained in, a location within the Golgi apparatus.

Identifier: GO:0034067
Synonyms: protein localisation in Golgi apparatus; protein localization in Golgi apparatus
Parent terms: is a protein localization to organelle
Child terms with annotated genes: protein retention in Golgi apparatus (2); protein localization to ERGIC (1); protein localization to Golgi membrane (4)
Aspect: biological process
Evidence codes: IBA biological aspect of ancestor; IEA electronic annotation; ISS sequence or structural similarity

Genes annotated directly (6):
- ARL1 (ADP ribosylation factor like GTPase 1): involved in, ISS
- BICD2 (BICD cargo adaptor 2): involved in, IBA; IEA
- OPTN (optineurin): involved in, IBA; IEA
- PAQR3 (progestin and adipoQ receptor family member 3): involved in, IBA; IEA
- RAB6A (RAB6A, member RAS oncogene family): involved in, ISS
- SYS1 (SYS1, golgi trafficking protein): involved in, IBA

Genes annotated directly: involved in, IEA (7):
COG7, GAK, GCC2, OBSL1, RAB33B, RIPOR1, SORL1

Further genes annotated to more specific terms (4):
- ARF1 (ADP ribosylation factor 1)
- ARL5B (ADP ribosylation factor like GTPase 5B)
- TMED10 (transmembrane p24 trafficking protein 10)
- ARL5A (ADP ribosylation factor like GTPase 5A)
